Disease: lung pleomorphic carcinoma
Species: Saccharomyces cerevisiae S288C
Database: Alliance of Genome Resources disease annotations
Description: A pleomorphic carcinoma that is characterized by the presence of malignant glandular or squamous cells associated with malignant giant and spindle cells and that is located in the lung.
Identifier: DOID:0080899
Parent terms: is a lung carcinoma; is a pleomorphic carcinoma
Evidence codes: IEA electronic annotation

Associated genes (1):
- MUP1 (Mup1p): marker via orthology, IEA based on SLC7A5 (Hsa)
